Organism: Drosophila melanogaster
Source: UniBind robust binding sites
Method: ChIP-seq peaks with a well-placed motif match, within 500 bases of a transcription start site

Genes with a site, most supported first (1299):
galectin, Sam-S, Nhe1, mRpL10, ex, Ets21C, Ipk2, cold, CG13689, CG13947, Saf6, Pex12, lncRNA:CR43263, CG7420, CG14352, Rab3GAP1, CG17660, mRpL48, CG17712, CG17648, CG15356, CG15362, Got2, tRNA:Gln-CTG-2-5, Glyp,
papi, CG9967, Atxn7, asRNA:CR44982, PIG-Wa, dpp, lncRNA:CR45286, Taf10b, Taf10, CG2975, asRNA:CR45342, Ccdc85, OtopLb, msl-2, ND-PDSW, Thor, CG16713, IM33, cutlet, CG43707, bark, capu, Psf2, CG15432, Sfp24F,
dpy, lncRNA:CR45297, Nin, Bub1, fusl, Acsf2, rau, H2.0, stai, Acox3, Trmt6, Ent2, Dpp10, Galt, Nhe3, homer, Gart, MICU1, CG5149, gudu, Ziz, Tep2, CG7179, Spn28Dc, baf,
CG43394, Pvr, CG7810, CG7806, CG17292, asRNA:CR45341, AlaRS, fy, emb, lncRNA:CR44991, prg, CG13088, Sema1a, tRNA:Asp-GTC-1-5, Hnf4, lncRNA:CR45365, CG34398, CG31886, CG9586, tai, Ggamma30A, scat, numb, ppk16, ppk11,
CG13123, CG4592, CG4658, CG5846, CG13135, ath, Npc1a, Prosalpha6, mthl15, bsk, Utx, CYLD, INE-1{}6201, CG5381, Cnot4, lncRNA:CR44618, CG7299, CG31869, YL-1, Tmem214, Ca-beta, ab, Dlg5, CG4970, CG31705,
lncRNA:CR44145, bru2, bun, CG43051, snoRNA:CG43051-a, CCT4, CG6153, IFT43, PICK1, MRP, Vha68-2, CG31729, Ing5, CG7099, ics, CAH1, Adat1, CG16865, lncRNA:CR31840, Rab14, lncRNA:CR44851, INE-1{}1924, lncRNA:CR44855, yuri, PRL-1,
Idgf3, her, grp, squ, CG31807, Tsen2, CR43671, micropia{}3335, CG17928, CG31809, dl, lncRNA:CR46204, fws, Lamtor3, CG15152, lncRNA:CR44489, Ntf-2r, bsf, grnd, Ugt301D1, CG10376, CG10343, Faf2, L2HGDH, CG10431,
CG31793, amd, drl, CG17349, Pax, CG10165, Tep4, CG10462, Nf-YB, fbp, sick, CG34007, lncRNA:CR45707, phr6-4, CG2608, CG2611, CG31678, lncRNA:CR45004, IKKepsilon, dia, Rhau, INE-1{}5302, twit, Nthl1, INE-1{}5331,
INE-1{}5333, CG42238, E2f2, Mpp6, mAcon1, CG43345, CG43346, Ret, CG8679, l(2)k14505, mir-4974, FBtr0309632_df_nrg, FBtr0309633_df_nrg, CG8665, INE-1{}2238, INE-1{}4195, CG2201, eEF2, step, CG42748, CR43240, lncRNA:CR43241, INE-1{}2309, Slmap, Spf45,
CG12567, lncRNA:CR46450, Gprk1, gus, lncRNA:CR43256, INE-1{}2912, Atf6, sxc, lncRNA:CR44127, CG7849, looper1{}2345, CG17266, Rpp25, chk, lncRNA:CR43611, CG45092, Cyp6a2, Epac, Tsp42Eg, Tsp42El, tRNA:Thr-AGT-1-2, Cyp9b2, Fa2h, lncRNA:CR45320, INE-1{}3052,
INE-1{}3053, wech, CG1602, PIG-G, Drat, Rpe, blow, M7BP, CG17985, CG30491, Rdh1, INE-1{}3072, LRR, Dgk, Cul1, rnh1, drosha, Mlh1, LRP1, pdm3, CSN7, Cyp6a15Psi, gcl, RyR, Spt,
CG8243, lncRNA:CR44274, Np, Su(var)2-10, CG30345, lncRNA:CR44451, Cyp4p2, Pkn, asRNA:CR45132, Myd88, Camta, CG1902, CG1698, Sting, Vamp7, Lime, asRNA:CR45467, oys, COX7C, egr, gem, CG46319, lncRNA:CR46322, Hdc, lncRNA:CR45265,
Syb, CG12910, Prx6c, Galphao, Cyp49a1, whd, asRNA:CR45134, pre-lola-G, Fpps, CG12384, sprt, inv, tou, lncRNA:CR43907, CG9003, lncRNA:CR45377, CG13185, cuff, ERp60, eEF1alpha1, Zip48C, PI31, Mppe, pds5, CG8321,
CG8839, Dyb, fdl, Iswi, CG8646, nemy, CG8768, Psc, AGBE, Kdm4B, lncRNA:CR44206, ATP8A, cnn, CG42807, CG6337, AGO1, roo{}1707, CG13016, CG13018, CG8468, Asx, CG12863, snoRNA:Me18S-C1366, Uhg5, hui,
Cyp6a8, Cyp317a1, Kank, aPKC, row, CG11808, Trpm, Xpc, CG8152, Pms2, lncRNA:CR44458, CG30466, Gmppa, Zasp52, Strn-Mlck, CG8388, CG8389, Asph, CG10734, clu, CG15706, Tsf3, CG7747, Atg9, CG4282,
CG30096, Alk, Idgf6, lncRNA:CR44380, CG6426, CG6472, CG46491, CG15611, mbl, tRNA:Ala-TGC-2-1, CG6550, Mtap, CG14478, CG4853, cyp33, Rab4, Smurf, CG30105, CG10931, ACOX1, fab1, CG33981, grh, asRNA:CR45270, olf186-M,
CG14502, sbb, CG30116, CG5335, Mctp, asRNA:CR43964, MFS14, lncRNA:CR46234, CG15099, MetRS, CG15084, Jheh1, CG15117, ena, CG11961, SdhA, asRNA:CR45925, betaTub56D, Rep, Oseg6, hpo, sm, CG34198, tRNA:Ile-AAT-1-9, jockey{}858,
Toll-7, CG13872, CG8654, tRNA:Arg-CCT-1-2, tRNA:Arg-CCT-1-3, CG13430, BORCS7, maf-S, rig, Lrt, CG16799, exu, galla-1, CG15653, mRpL54, Hmg-2, FBgn0265180, FBgn0265191, RpL29, Sgf29, Panx, CG9485, Fkbp14, twz, CG10433,
asRNA:CR43243, mahj, pirk, lncRNA:CR44748, Tim10, Ppcdc, CG42496, CG42497, Vrp1, lncRNA:CR44758, Liprin-gamma, lncRNA:CR44757, jockey{}872, CG17807, CG3746, INE-1{}2800, CG43325, CG43326, CG13516, robo1, CG9826, nahoda, Nup214, ReepA, CG42741,
Klp59C, Golgin245, CG13551, lncRNA:CR44784, CG9815, lncRNA:CR45325, eIF6, asRNA:CR45928, CG5339, Lpt, CG13566, Fmo-1, tamo, 412{}881, mRpS17, Nop60B, Rpn8, Slik, PIG-Z, CG45069, Mmp1, FBgn0265193, Tina-1, emp, lov,
roo{}896, rno, mri, Gk1, CG13876, mthl14, miple2, mthl10, Ptpmeg, 297{}897, CG13893, CG3386, hng3, roo{}898, CG42554, JMJD5, Gr61a, Usp10, trio, CG13917, alphaCOP, CG13919, Aprt, zormin, oxt,
CG13807, Svil, CG16762, CG12182, CG16985, CG1246, Mrtf, CG12093, Atg2, Tirant{}917, Usp5, BtbVII, CG32269, CG32270, CG17746, CG14968, kst, CG14971, Eip63E, CG32264, Gr63a, Lamtor4, ida, CG12766, asRNA:CR43916,
CG11594, Ack, CG43367, Hexo1, mRpS6, CG13707, hoka, lama, tRNA:Val-TAC-1-1, l(3)psg2, lncRNA:CR45439, l(3)mbn, Cpr65Av, TART-A{}5661, CG10147, Bulli, sfl, SP1173, lncRNA:CR32385, melt, CG14829, BHD, mei-P22, mRpL50, MED4,
asRNA:CR43470, CG14830, Sh3beta, CG42458, pbl, nmo, tRNA:Ala-AGC-2-1, bip1, CG42445, ERR, Arl5, CG13671, BI-1, Prim1, CG7083, Idh, Oseg1, Exo70, Galk, UGP, Fdx1, Hsp27, CG4022, Cpsf5, CG3448,
ghi, Cyp40, CG42268, CG10809, nudE, CG14160, CG32053, scramb1, Aps, CG7888, Irbp18, APP-BP1, FoxK, wls, Adck5, CG42671, lncRNA:CR44714, lncRNA:CR44715, Rt1a{}980, lncRNA:CR42755, lncRNA:CR44548, Duba, CG42832, Dph1, Pop2,
CG6928, rols, vers, ND-SGDH, RhoGAP68F, CAH2, eyg, sti, tral, lncRNA:CR45168, sowah, CG10973, Vps13D, Hip1, CG43894, lncRNA:CR45748, CG10171, CG10738, stv, Tgi, CG13737, CG6650, endos, CG7768, lncRNA:CR45025,
CG3919, lncRNA:CR45233, bbg, CG4914, Reck, CG18649, EAChm, lncRNA:CR43973, FucTA, Tollo, CG7255, lncRNA:CR46213, lncRNA:CR46197, CG17027, IntS9, CG43295, Pgm1, CG13058, Golgin104, Tcs3, ringer, CG13033, lncRNA:CR45241, nudC, CG13024,
lncRNA:CR45898, CG13028, Exn, CG6664, CG7728, Pop5, Oatp74D, Vps60, anchor, CG42815, CG32191, Tsp74F, CG7330, MYPT-75D, CG42495, Sgf11, CG32202, CG14074, asRNA:CR45912, Uggt, Rad9, Sfxn2, Mkp3, lncRNA:CR43893, Gbs-76A,
pip, CG33062, lncRNA:CR45731, CG14100, ash1, Taf6, Cyp305a1, CG14182, Nca, CG7646, CG42674, Clc, CG17233, CG6951, Spn77Ba, asRNA:CR43875, fbl, FBgn0036999, CG13252, ko, ICA69, flea{}1074, chb, park, Targ3,
CG10512, Eip78C, ppl, ebd2, Cdk12, lncRNA:CR43878, 1360{}2177, PolH, CG14562, Chs2, lncRNA:CR45757, lncRNA:CR45971, CG11426, lncRNA:CR45967, Jhbp6, mir-958, lncRNA:CR43270, FBtr0304338_df_nrg, FBtr0472768_df_nrg, CG45116, CG11241, CG12581, Vps24, Sfxn1-3, CG31523,
rpk, Dlip2, S{}1207, CG44098, Gmppb, RabGGTa, lncRNA:CR45793, CG14667, hd, I{}5202, kra, Rga, Atu, Dph4, MTA1-like, Sec23, CG1239, jockey2{}5718, CG2100, CG1236, diver{}1223, Osi3, Pak, CRAT, Ama,
lncRNA:CR45593, asRNA:CR45908, CG10068, CR42875, HB{}1242, sas, asRNA:CR45909, CG14606, CG18745, CG2641, CG2993, sgll, CG17816, ArgRS-m, dsx, Pbp95, CG2747, CG10903, Tc1-2{}2278, mtg, CG11737, CG8032, p, CG8036, M1BP,
CG8202, pyd, tRNA:Arg-TCG-2-4, pum, CG8420, alpha-Man-IIa, Task7, CG8176, Kdm3, Calr, sisRNA:CR46357, Fst, nmdyn-D7, hyd, MED6, Naa80, CG5359, Fancl, Npc2e, tws, CG12818, Bruce, CG6345, CG42394, CG6574,
Ak3, CG31441, CG17230, sals, PGRP-LB, CG10898, CG42327, CG6834, CG6908, Kyat, Cad87A, mfas, GCC185, DCAF12, Spt3, GstD5, GstD11, DNAlig3, Dip-C, sncRNA:649, pps, Dtg, Past1, snk, Ace,
Dpm3, sqd, Rt1b{}1356, CG12402, Polr2I, Afti, ATPsynE, NK7.1, CG8461, CG8066, asRNA:CR44095, stumps, CG44094, kibra, CG14857, Kpc1, CG42542, CG6276, CG44040, Nagk, Tmtc4, Trs33, asRNA:CR46058, Atx2, CG6118,
AOX3, lncRNA:CR45635, CG5404, CG34276, Hel89B, srp, msps, sxe2, CG10324, modSP, INE-1{}5717, Keap1, kuk, cal1, tRNA:Ala-AGC-2-3, tRNA:Pro-TGG-1-2, tRNA:Ala-AGC-2-2, tRNA:Ala-AGC-2-8, Mps1, CG7523, TyrR, CG17806, CG7988, CG7183, PKD,
Vha100-2, CG31122, fray, CG7694, CG14304, CG7720, Octalpha2R, Mpc1, dnk, Smu1, gukh, snRNP-U1-C, 1360{}5688, unc79, CG16727, Naam, GluClalpha, Mrp5, CG4465, CG4424, CG4854, Regnase-1, CG4390, mdlc, cic,
asRNA:CR46044, Lrrk, hdly, CG43446, CG5697, Rlip, INE-1{}6233, AnxB9, CG7044, CG5810, Ddrgk1, lncRNA:CR44265, Fancm, lncRNA:CR44033, lncRNA:CR46057, E2f1, CG6656, ND-42, Cchl, CG34376, CG6937, CG33107, mRpL45, wfs1, Nup133,
Irp-1A, asRNA:CR45648, Nha2, CG17121, CG6726, CG17110, CenB1A, cnc, CG4467, Rad60, EloA, CG6763, pnt, tRNA:Leu-CAA-2-3, CG10184, CG31145, CG33111, eIF4G2, Rpt2, CG13599, GluProRS, AP-1sigma, CG33108, Rox8, CG5986,
Sec10, Kal1, twin, cav, Spase22-23, mask, lncRNA:CR45662, CG34290, Uck, CG18528, Cftr, ash2, puf, tok, CG10514, Tsp96F, SppL, Nf1, lncRNA:CR45037, E(spl)m2-BFM, RpL34a, Trmt61, osy, scrib, CG5500,
CG46339, CG31075, CG18766, CG5611, Mtl, HSPBAP1, Acp98AB, CROT, CG12877, Ets98B, CG12259, Gfat2, Moca-cyp, CG1523, WASp, Apc, Cpsf100, Alg13, superdeath, eIF2D, jus, CG11899, lncRNA:CR44022, Obp99b, Naa40,
CG18731, kay, Drice, Rnb, Zip99C, CG31038, eIF2Balpha, Vps13B, CG9743, aralar1, PH4alphaSG2, CG9702, Spn100A, lncRNA:CR44041, stops, CG1607, CG2187, lncRNA:CR44263, Smvt, INE-1{}4005, PlexB, pan, anne, CG31999, CG1674,
Rnf11, CaMKI, INE-1{}5940, ND-49, Ephrin, gw, ey, lncRNA:sphinx, Zyx, apolpp, Mitf, Dyrk3, Cadps, lncRNA:yar, vnd, Vsp37A, CG13365, INE-1{}5267, INE-1{}5271, TRAM, CG14629, CG3638, Atf3, DAAM, CG3719,
CG32813, Adar, prage, arm, Ocrl, eIF2Bepsilon, FB{}ph-p[FB], D2hgdh, Vinc, CG2924, lncRNA:CR45480, lncRNA:CR34052, Ilp6, wds, CG13760, Spg7, Lint-O, Ugalt, CG2680, CG2694, CG2685, CG2712, ttm50, crm, CG32795,
CG14419, CG3603, kirre, Pig1, dnc, tRNA:Gln-TTG-2-1, Mnt, mir-4962, FBtr0309621_df_nrg, FBtr0309622_df_nrg, ec, yin, CG2930, GlcAT-I, CG11436, CG3527, fzr, Ptp4E, CG3309, NAAT1, spoon, CG15784, CG12730, asRNA:CR45518, mir-3645,
FBtr0309643_df_nrg, FBtr0309644_df_nrg, Rab18, jockey{}3023, Rtel1, IntS6, MAPk-Ak2, CG42699, CG16721, CG4766, lncRNA:CR44498, mab-21, lncRNA:CR44499, Efr, sqh, CG3842, swa, Marf, dx, CG3224, Ctr1A, Mcm6, CG3198, Coq7, ogre,
INE-1{}3556, CG4615, Cph, CG1677, CG2059, CR33222, snoRNA:Or-aca2, RpS6, orion, fs(1)h, CG2258, CG10958, CG10959, sdt, CG1632, CG15343, CG1636, Miga, CG1440, org-1, Nrg, spirit, CG12065, transib2{}4596, CAH3,
Nost, mei-P26, t, CG17754, Ptpmeg2, nej, Dna2, alpha-Man-Ia, Psf3, CG15210, Myo10A, Klp10A, Dlic, rtv, INE-1{}5882, Kap3, dlg1, Met, RPA3, Amun, Hsc70-3, pot, Chrac-16, Muc11A, Rab40,
CG42258, Sec16, Fpgs1, CkIalpha, CG4004, Agpat1, Flad1, Chpf, MFS10, HDAC4, lncRNA:CR45018, lncRNA:CR32636, CG1640, CG1662, Ype, Tpst, Ndc80, BthD, Nadsyn, CG11134, AMPdeam, CG15890, CG14411, Eo, CG9095,
lncRNA:CR44888, Ac13E, CG15601, Mvd, Graf, Paf-AHalpha, sordd1, sd, vap, CG12698, Tob, disco-r, ERp44, CG3632, CG9921, CG9992, CG4239, mei-41, TH1, CG9981, Traf-like, FBgn0267912, CG9784, sbRNA:1, Rok,
r, if, INE-1{}4199, CG4928, lncRNA:CR44754, RhoGAP15B, CG5004, Chchd2, CG32564, Fim, ENGase, CG43658, par-6, CG8188, CG15814, Spt7, CG32554, Srx, CG6023, Nt5b, CG32547, asRNA:CR45714, S6KL, htk, CG7332,
Obp18a, CG8051, out, INE-1{}5608, Rcd-1, e(y)3, Abcd3, lncRNA:CR44885, Hers, aspr, CG9577, mal, CG11710, RhoGAP19D, CG1812, waw, bbx, lncRNA:CR43493, FB{}3238, S6kII, FucTC, lncRNA:CR45010, CG17167, ATbp

Transcription factor: fkh (fork head)
